Disease: T-cell immunodeficiency with epidermodysplasia verruciformis
Species: Homo sapiens
Database: GenCC gene-disease validity submissions
Identifier: MONDO:0017925

Genes (1):
- RHOH (ras homolog family member H): supportive (autosomal recessive, Orphanet) PMID:22850876
